Organism: Mus musculus
Source: singleCellBase
Tissue: Retina

Markers, PMID 31399471 (4):
- Crx (cone-rod homeobox)
- Otx2 (orthodenticle homeobox 2)
- Rbp4 (retinol binding protein 4, plasma)
- Thrb (thyroid hormone receptor beta)

Markers, PMID 31493975 (1):
- Pde6h (phosphodiesterase 6H, cGMP-specific, cone, gamma)

Markers, PMID 31775049 (4):
Opn1mw, Opn1sw, Gnat2, Arr3

Markers, PMID 32166783 (8):
Rcvrn, Gngt2, Opn1mw, Opn1sw, Arr3, Gnat2, Pde6h, Guca1a

Markers, PMID 32734440 (7):
- Cabp5 (calcium binding protein 5)
- Rxrg (retinoid X receptor gamma)
- Gnat2 (G protein subunit alpha transducin 2)
- Thrb (thyroid hormone receptor beta)
- Opn1sw (opsin 1 (cone pigments), short-wave-sensitive (color blindness, tritan))
- Arr3 (arrestin 3, retinal)
- Opn1mw (opsin 1 (cone pigments), medium-wave-sensitive (color blindness, deutan))

Markers, PMID 31843893 (5):
- Arr3 (arrestin 3, retinal)
- Pde6h (phosphodiesterase 6H, cGMP-specific, cone, gamma)
- Gnat2 (G protein subunit alpha transducin 2)
- Opn1mw (opsin 1 (cone pigments), medium-wave-sensitive (color blindness, deutan))
- Opn1sw (opsin 1 (cone pigments), short-wave-sensitive (color blindness, tritan))

Markers, PMID 32457148 (2):
- Arr3 (arrestin 3, retinal)
- Pde6h (phosphodiesterase 6H, cGMP-specific, cone, gamma)

Markers, PMID 32650816 (1):
- Opn1mw (opsin 1 (cone pigments), medium-wave-sensitive (color blindness, deutan))

Cell type: Cones, Retina
Subtypes: Cone photoreceptors
Papers: Single-cell transcriptional logic of cell-fate specification and axon guidance in early born retinal neurons | Nucleome Dynamics during Retinal Development | Cell-Type-Specific Complement Expression in the Healthy and Diseased Retina | Single_cell RNA sequencing study of retinal immune regulators identified CD47 and CD59a expression in photoreceptors__mplications in subretinal immune regulation | Single-cell transcriptome analysis of the Akimba Mouse retina reveals cell-type-specific insights into the pathobiology of diabetic retinopathy
